Organism: Homo sapiens
Source: Enrichr library ARCHS4 TFs Coexp
Set type: genes whose expression correlates most with the named gene across public RNA-seq samples
Resource: http://amp.pharm.mssm.edu/archs4

Genes (299):
ABCA7, ABHD17A, ACAP3, ACIN1, ADCY7, AKAP17A, AKAP8L, AKT1, ANAPC2, AP1B1, AP5B1, AP5Z1, APH1A, ARAP1, ARFGAP1, ARHGAP27, ARHGAP30, ARHGAP4, ARHGAP45, ARHGDIA, ARHGEF1, ARHGEF18, ARHGEF2, ARRB2, ATG2A,
ATP13A1, ATP2A3, ATXN2L, ATXN7L3, AXIN1, BAG6, BCL3, BCL9L, BTBD2, CABIN1, CAPN15, CCDC88B, CEBPB, CENPB, CHD3, CHMP4B, CIC, CICP14, CLASRP, CLCN7, CLUH, CPSF1, CPSF7, CRTC2, CSK,
CSNK1D, CSNK1G2, CTDNEP1, CTDSP1, CUL9, CYTH1, DBNL, DCAF15, DENND4B, DGKQ, DGKZ, DHX38, DNAJC5, DNM2, DOT1L, DPP7, DUS1L, DVL1, EDC4, EFHD2, EHBP1L1, EML3, ENGASE, ERF, EVL,
FAM193B, FAM53B, FBRS, FBRSL1, FBXL19, FBXW5, FMNL1, FURIN, FZR1, GAA, GAK, GIGYF1, GMIP, GNAI2, GNB2, GRINA, GRK2, GRK6, HDAC10, HDAC7, HLA-B, HNRNPUL1, HNRNPUL2-BSCL2, IMPDH1, INF2,
INO80E, INPPL1, INTS1, ISY1-RAB43, ITGAX, KDM2A, KDM4B, KDM5C, KDM6B, KHNYN, KIFC2, KLF13, KLF16, KMT2B, KMT2D, LAMP1, LDB1, LEMD2, LENG8, LFNG, LMF2, LRCH4, LRP10, MAFK, MAN2A2,
MAN2B1, MAN2C1, MAP2K2, MAP3K11, MAP7D1, MAPK8IP3, MAPKAPK2, MARK2, MAZ, MBD3, MBD6, MED15, MED25, MEF2D, MGAT1, MGRN1, MICAL1, MINK1, MKNK2, MLLT6, MOGS, MROH1, MTA1, MXD4, MYH9,
MYO9B, NADK, NBEAL2, NCOR2, NDOR1, NELFB, NEURL4, NFKB2, NOP53, NPEPL1, NUCB1, NUMA1, OGFR, PACS1, PARP10, PBX2, PCNX3, PFKL, PGAP6, PGGHG, PIEZO1, PIM3, PITPNM1, PKD1P1, PKN1,
PLCB2, PLEKHM2, PLXNB2, PNPLA6, POLRMT, POM121, PPAN-P2RY11, PPM1M, PPP1R12C, PPP1R18, PPP1R9B, PPP6R1, PREX1, PRKCD, PRKCSH, PRR12, PRR14, PRRC2A, PTPN23, RAB35, RAB43, RABL6, RALGDS, RAPGEF1, RARA,
RELT, REPIN1, REXO1, RGL2, RHOT2, RIPOR1, RNF166, RNF44, RNPEPL1, RP11-1212A22.1, RP11-958N24.1, RPS6KA4, RTEL1-TNFRSF6B, RUSF1, RXRA, SAP25, SART1, SBF1, SBNO2, SCAF1, SCRIB, SDF4, SEC16A, SEPTIN9, SETD1A,
SETD1B, SF1, SGSM2, SH2B1, SH3BP1, SH3BP2, SH3BP5L, SH3GLB2, SIN3B, SIPA1, SKI, SLC12A9, SLC2A4RG, SLC38A10, SLC4A2, SMG5, SNRNP70, SPI1, SRRM2, STAT6, STK11, STK40, STRN4, STXBP2, SUN2,
SUPT6H, SYMPK, TAF1C, TAOK2, TAP2, TBC1D9B, TCIRG1, TELO2, TEPSIN, TFE3, TGFB1, TLE5, TLN1, TMC6, TMEM94, TNFRSF14, TNK2, TNRC18, TRABD, TRAPPC10, TRAPPC14, TSC22D4, TUBGCP6, TYK2, U2AF2,
UBTF, ULK1, UPF1, USF2, USP19, VASP, WAS, WASH2P, WDR81, WDTC1, XAB2, ZBTB7B, ZC3H7B, ZDHHC8, ZFTRAF1, ZMIZ2, ZNF276, ZNF598, ZNF646, ZNF710, ZNF787, ZNF865, ZSWIM8, ZYX

Gene set: ZNF316 human tf ARCHS4 coexpression
